# telencephalon septum (part 2 of 3)

Organism: Mus musculus
Source: Alliance of Genome Resources curated wild-type expression
Aspect: anatomical structure

Genes expressed here, continued:
- Gabpa: (TS22, RNA in situ) PMID:14681479
- Gabra5: (TS23, RNA in situ) PMID:21862448
- Gabrb1: (TS22, RNA in situ) PMID:17953485; (TS22, RNA in situ) PMID:14681479
- Gabrb2: (TS22, RNA in situ) PMID:14681479; (TS22, RNA in situ) PMID:17953485
- Gad1: (TS22, RNA in situ) PMID:14681479; (TS23, RNA in situ) PMID:19030180
- Gad2: (TS22, RNA in situ) PMID:17953485; (TS22, RNA in situ) PMID:14681479
- Gadd45g: (TS22, RNA in situ) PMID:14681479
- Galk1: (TS22, RNA in situ) PMID:14681479
- Galk2: (TS22, RNA in situ) PMID:14681479
- Galnt1: (TS22, RNA in situ) PMID:14681479
- Galnt17: (TS22, RNA in situ) PMID:14681479
- Gapdh: (TS22, RNA in situ) PMID:14681479
- Gars1: (TS22, RNA in situ) PMID:14681479
- Gart: (TS22, RNA in situ) PMID:14681479
- Gas1: (TS22, RNA in situ) PMID:14681479
- Gas5: (TS22, RNA in situ) PMID:14681479
- Gata1: (TS22, RNA in situ) PMID:14681479
- Gata2: (TS22, RNA in situ) PMID:14681479
- Gbp2: (TS22, RNA in situ) PMID:14681479
- Gbx2: (TS22, RNA in situ) PMID:18799476; (TS22, RNA in situ) PMID:14681479
- Gcat: (TS22, RNA in situ) PMID:14681479
- Gch1: (TS22, RNA in situ) PMID:14681479
- Gck: (TS22, RNA in situ) PMID:14681479
- Gclc (glutamate-cysteine ligase, catalytic subunit): (TS22, RNA in situ) PMID:14681479
- Gcnt1: (TS22, RNA in situ) PMID:14681479
- Gcsh: (TS22, RNA in situ) PMID:14681479
- Gdi2: (TS22, RNA in situ) PMID:14681479
- Gfap: (TS28, immunohistochemistry) PMID:27480591
- Gfra1: (TS22, RNA in situ) PMID:34321999
- Ggt7: (TS22, RNA in situ) PMID:14681479
- Ghitm: (TS22, RNA in situ) PMID:14681479
- Gins1: (TS22, RNA in situ) PMID:14681479
- Gja1: (TS22, RNA in situ) PMID:14681479
- Glb1 (galactosidase, beta 1): (TS22, RNA in situ) PMID:14681479
- Glcci1: (TS24, RNA in situ) PMID:28744915
- Gldc: (TS22, RNA in situ) PMID:14681479
- Gli3: (TS22, RNA in situ) PMID:14681479
- Glrb: (TS22, RNA in situ) PMID:14681479
- Glrx2: (TS22, RNA in situ) PMID:14681479
- Gls: (TS22, RNA in situ) PMID:14681479
- Gls2: (TS22, RNA in situ) PMID:14681479
- Glud1: (TS22, RNA in situ) PMID:14681479
- Glul: (TS22, RNA in situ) PMID:14681479
- Gm20186: (TS22, RNA in situ) PMID:14681479
- Gmds: (TS22, RNA in situ) PMID:14681479
- Gmnc: (TS24, RNA in situ) PMID:26395491; (TS26, RNA in situ) PMID:26395491
- Gmppb: (TS22, RNA in situ) PMID:14681479
- Gmpr2: (TS22, RNA in situ) PMID:14681479
- Gmps: (TS22, RNA in situ) PMID:14681479
- Gnai2: (TS22, RNA in situ) PMID:14681479
- Gnao1: (TS22, RNA in situ) PMID:14681479
- Gnpat: (TS22, RNA in situ) PMID:14681479
- Gnrh1: (TS28, immunohistochemistry) PMID:15788771
- Golga4: (TS22, RNA in situ) PMID:14681479
- Got1: (TS22, RNA in situ) PMID:14681479
- Got2: (TS22, RNA in situ) PMID:14681479
- Gpam: (TS22, RNA in situ) PMID:14681479
- Gpd2: (TS22, RNA in situ) PMID:14681479
- Gpi1: (TS22, RNA in situ) PMID:14681479
- Gpr101: (TS22, RNA in situ) PMID:14681479
- Gpr12: (TS28, RNA in situ) PMID:12574419
- Gpr88: (TS22, RNA in situ) PMID:14681479
- Gprin1: (TS27, RNA in situ) PMID:18729205
- Gpt: (TS22, RNA in situ) PMID:14681479
- Gpt2: (TS22, RNA in situ) PMID:14681479
- Gpx1 (glutathione peroxidase 1): (TS22, RNA in situ) PMID:14681479
- Gpx6: (TS22, RNA in situ) PMID:14681479
- Gpx8: (TS22, RNA in situ) PMID:14681479
- Gria1: (TS22, RNA in situ) PMID:17953485; (TS22, RNA in situ) PMID:14681479
- Grik1: (TS22, RNA in situ) PMID:14681479
- Grin1: (TS22, RNA in situ) PMID:17953485; (TS22, RNA in situ) PMID:14681479
- Grin2b: (TS28, western) PMID:21576927
- Grm1: (TS22, RNA in situ) PMID:14681479; (TS22, RNA in situ) PMID:17953485
- Grm3: (TS22, RNA in situ) PMID:14681479; (TS22, RNA in situ) PMID:17953485
- Gsk3b: (TS23, RNA in situ) PMID:21267068
- Gsta4 (glutathione S-transferase, alpha 4): (TS22, RNA in situ) PMID:14681479
- Gstm2 (glutathione S-transferase, mu 2): (TS22, RNA in situ) PMID:14681479
- Gstm5: (TS22, RNA in situ) PMID:14681479
- Gstm7: (TS22, RNA in situ) PMID:14681479
- Gsto1: (TS22, RNA in situ) PMID:14681479
- Gsto2 (glutathione S-transferase omega 2): (TS22, RNA in situ) PMID:14681479
- Gstp1: (TS22, RNA in situ) PMID:14681479
- Gstp2: (TS22, RNA in situ) PMID:14681479
- Gstt1: (TS22, RNA in situ) PMID:14681479
- Gstz1: (TS22, RNA in situ) PMID:14681479
- Gsx1: (TS22, RNA in situ) PMID:14681479
- Gsx2: (TS22, RNA in situ) PMID:11060228
- Gtf2e1: (TS22, RNA in situ) PMID:14681479
- Gtf3c2: (TS22, RNA in situ) PMID:14681479
- Gucy1a1: (TS22, RNA in situ) PMID:14681479
- Guk1: (TS22, RNA in situ) PMID:14681479
- Gusb: (TS22, RNA in situ) PMID:14681479
- Gys1: (TS22, RNA in situ) PMID:14681479
- H2bc4 (H2B clustered histone 4): (TS22, RNA in situ) PMID:14681479
- Hadha: (TS22, RNA in situ) PMID:14681479
- Hagh: (TS22, RNA in situ) PMID:14681479
- Hand1: (TS22, RNA in situ) PMID:14681479
- Hap1: (TS22, RNA in situ) PMID:18799476; (TS22, RNA in situ) PMID:14681479
- Hars1: (TS22, RNA in situ) PMID:14681479
- Haus6: (TS22, RNA in situ) PMID:14681479
- Hecw1: (TS22, RNA in situ) PMID:14681479
- Hepacam: (TS22, RNA in situ) PMID:14681479; (TS22, RNA in situ) PMID:17953485
- Hes3 (hes family bHLH transcription factor 3): (TS22, RNA in situ) PMID:14681479
- Hes5: (TS23, RNA in situ) PMID:19030180
- Hes6 (hairy and enhancer of split 6): (TS22, RNA in situ) PMID:14681479
- Hexb: (TS22, RNA in situ) PMID:14681479
- Hgd: (TS22, RNA in situ) PMID:14681479
- Hipk2: (TS22, RNA in situ) PMID:14681479
- Hk1: (TS22, RNA in situ) PMID:14681479
- Hk2: (TS22, RNA in situ) PMID:14681479
- Hmbs: (TS22, RNA in situ) PMID:14681479
- Hmgb2: (TS22, RNA in situ) PMID:21194568
- Hmgcs1: (TS22, RNA in situ) PMID:14681479
- Hmgn1: (TS22, RNA in situ) PMID:14681479
- Hnrnpdl: (TS22, RNA in situ) PMID:14681479
- Homer1 (homer scaffolding protein 1): (TS22, RNA in situ) PMID:14681479
- Hoxa2: (TS22, RNA in situ) PMID:14681479
- Hpgds: (TS22, RNA in situ) PMID:14681479
- Hprt1: (TS22, RNA in situ) PMID:14681479
- Hs6st1: (TS22, RNA in situ) PMID:14681479
- Hsd17b4: (TS22, RNA in situ) PMID:14681479
- Hsd3b1: (TS22, RNA in situ) PMID:14681479
- Hsd3b4 (hydroxy-delta-5-steroid dehydrogenase, 3 beta- and steroid delta-isomerase 4): (TS22, RNA in situ) PMID:14681479
- Hsd3b6: (TS22, RNA in situ) PMID:14681479
- Hsd3b8 (hydroxy-delta-5-steroid dehydrogenase, 3 beta- and steroid delta-isomerase 8): (TS22, RNA in situ) PMID:14681479
- Hsd3b9: (TS22, RNA in situ) PMID:14681479
- Hspb7: (TS22, RNA in situ) PMID:14681479
- Hspb8: (TS22, RNA in situ) PMID:14681479
- Htr1a (5-hydroxytryptamine (serotonin) receptor 1A): (TS22, RNA in situ) PMID:16824687; (TS24, RNA in situ) PMID:16824687; 1 more
- Iars1: (TS22, RNA in situ) PMID:14681479
- Iars2: (TS22, RNA in situ) PMID:14681479
- Id2: (TS24, RNA in situ) PMID:7637581
- Ide: (TS22, RNA in situ) PMID:14681479
- Idh1: (TS22, RNA in situ) PMID:14681479
- Idh2: (TS22, RNA in situ) PMID:14681479
- Idh3a (isocitrate dehydrogenase 3 (NAD+) alpha): (TS22, RNA in situ) PMID:14681479
- Idh3g: (TS22, RNA in situ) PMID:14681479
- Idi1: (TS22, RNA in situ) PMID:14681479
- Ifit1: (TS22, RNA in situ) PMID:14681479
- Ifit2 (interferon-induced protein with tetratricopeptide repeats 2): (TS22, RNA in situ) PMID:14681479
- Ifnar1: (TS22, RNA in situ) PMID:14681479
- Ifngr2: (TS22, RNA in situ) PMID:14681479
- Igf2: (TS22, RNA in situ) PMID:14681479
- Igfbpl1: (TS26, RNA in situ) PMID:17175204; (TS22, RNA in situ) PMID:17953485; 1 more
- Il10rb: (TS22, RNA in situ) PMID:14681479
- Impa1: (TS22, RNA in situ) PMID:14681479
- Impa2 (inositol monophosphatase 2): (TS22, RNA in situ) PMID:14681479
- Impdh2: (TS22, RNA in situ) PMID:14681479
- Inka2: (TS28, RNA in situ) PMID:26292052; (TS22, RNA in situ) PMID:26292052; 1 more
- Inmt: (TS22, RNA in situ) PMID:14681479
- Inpp5j: (TS22, RNA in situ) PMID:14681479
- Inppl1: (TS22, RNA in situ) PMID:14681479
- Insm1: (TS22, RNA in situ) PMID:14681479
- Invs: (TS23, RNA in situ) PMID:21267068
- Ip6k2: (TS22, RNA in situ) PMID:14681479
- Irx2: (TS22, RNA in situ) PMID:14681479
- Isl1: (TS23, RNA in situ) PMID:19030180; (TS27, immunohistochemistry) PMID:18700968; 1 more
- Islr2: (TS22, RNA in situ) PMID:14681479
- Itga3: (TS22, RNA in situ) PMID:14681479
- Itga4: (TS22, RNA in situ) PMID:14681479
- Itpa: (TS22, RNA in situ) PMID:14681479
- Itsn1: (TS22, RNA in situ) PMID:14681479
- Ivd: (TS22, RNA in situ) PMID:14681479
- Jam2: (TS22, RNA in situ) PMID:14681479
- Jarid2: (TS22, RNA in situ) PMID:14681479
- Jun: (TS22, RNA in situ) PMID:14681479
- Kars1: (TS22, RNA in situ) PMID:14681479
- Kat6b (K(lysine) acetyltransferase 6B): (TS23, RNA in situ) PMID:14766340; (TS23, RNA in situ) PMID:10821753; 1 more
- Kcnc1: (TS28, RT-PCR) PMID:21912965
- Kcnc2: (TS28, RT-PCR) PMID:21912965
- Kcnc3: (TS28, RT-PCR) PMID:21912965
- Kcnc4: (TS28, RT-PCR) PMID:21912965
- Kcnj14: (TS23, RNA in situ) PMID:21267068
- Kcnj15: (TS22, RNA in situ) PMID:14681479
- Kcnj6: (TS22, RNA in situ) PMID:17953485; (TS22, RNA in situ) PMID:14681479
- Kcnt2 (potassium channel, subfamily T, member 2): (TS22, immunohistochemistry) PMID:21862448
- Kdm1b: (TS22, RNA in situ) PMID:14681479
- Kif11: (TS22, RNA in situ) PMID:14681479
- Kif15: (TS22, RNA in situ) PMID:14681479
- Kif4: (TS22, RNA in situ) PMID:14681479
- Kif5a: (TS22, RNA in situ) PMID:14681479
- Kif5b: (TS22, RNA in situ) PMID:14681479
- Kifc1: (TS22, RNA in situ) PMID:14681479
- Kifc2: (TS22, RNA in situ) PMID:14681479
- Kifc5b: (TS22, RNA in situ) PMID:14681479
- Kitl (kit ligand): (TS28, RNA in situ) PMID:1811937; (TS25, RNA in situ) PMID:1811937; 1 more
- Klf13: (TS22, RNA in situ) PMID:14681479
- Klf9: (TS26, RNA in situ) PMID:34248495
- Kpna2: (TS22, RNA in situ) PMID:14681479
- Kpna4 (karyopherin subunit alpha 4): (TS22, RNA in situ) PMID:14681479
- Kremen1: (TS22, RNA in situ) PMID:14681479; (TS23, RNA in situ) PMID:21267068
- L1cam: (TS27, immunohistochemistry) PMID:11044395; (TS22, RNA in situ) PMID:14681479
- Lamc1: (TS22, RNA in situ) PMID:14681479
- Lancl1: (TS22, RNA in situ) PMID:14681479
- Lap3: (TS22, RNA in situ) PMID:14681479
- Lasp1 (LIM and SH3 protein 1): (TS23, RNA in situ) PMID:21267068
- Ldb3: (TS22, RNA in situ) PMID:14681479
- Ldha: (TS22, RNA in situ) PMID:14681479
- Lgr4: (TS28, RNA in situ) PMID:37651925; (TS26, RNA in situ) PMID:37651925; 1 more
- Lgr6: (TS26, RNA in situ) PMID:37651925; (TS28, RNA in situ) PMID:37651925
- Lhx1: (TS22, RNA in situ) PMID:17953485; (TS22, RNA in situ) PMID:14681479
- Lhx2: (TS22, RNA in situ) PMID:14681479; (TS22, RNA in situ) PMID:17953485
- Lhx3: (TS22, RNA in situ) PMID:14681479
- Lhx5: (TS22, RNA in situ) PMID:19923199; (TS22, RNA in situ) PMID:14681479; 1 more
- Lhx6: (TS22, RNA in situ) PMID:14681479
- Lhx8: (TS22, RNA in situ) PMID:14681479
- Lhx9: (TS22, RNA in situ) PMID:17953485; (TS22, RNA in situ) PMID:14681479
- Lig1: (TS22, RNA in situ) PMID:14681479
- Lingo1: (TS24, immunohistochemistry) PMID:18186492
- Lipg: (TS22, RNA in situ) PMID:14681479
- Lix1: (TS22, RNA in situ) PMID:14681479
- Llgl1: (TS22, RNA in situ) PMID:14681479
- Lmo1: (TS22, RNA in situ) PMID:14681479
- Lmo2: (TS22, RNA in situ) PMID:14681479
- Lnx1: (TS23, RNA in situ) PMID:11922143
- Lrig1: (TS22, RNA in situ) PMID:14681479; (TS24, immunohistochemistry) PMID:26651291
- Lrig2: (TS24, immunohistochemistry) PMID:26651291
- Lrig3: (TS24, immunohistochemistry) PMID:26651291; (TS22, RNA in situ) PMID:26651291
- Lrp5: (TS23, RNA in situ) PMID:21267068; (TS22, RNA in situ) PMID:17953485; 1 more
- Lrrc3: (TS22, RNA in situ) PMID:14681479
- Lsamp: (TS22, RNA in situ) PMID:14681479; (TS28, RNA in situ) PMID:9221918
- Lss: (TS22, RNA in situ) PMID:14681479
- Lta4h: (TS22, RNA in situ) PMID:14681479
- Lynx1: (TS22, RNA in situ) PMID:14681479
- Lypd1: (TS23, RNA in situ) PMID:21267068
- Macroh2a1: (TS22, RNA in situ) PMID:14681479
- Mageh1: (TS22, RNA in situ) PMID:14681479
- Magel2: (TS22, RNA in situ) PMID:18799476
- Man1a2: (TS22, RNA in situ) PMID:14681479
- Man2b1: (TS22, RNA in situ) PMID:14681479
- Maoa: (TS22, RNA in situ) PMID:14681479
- Map2 (microtubule-associated protein 2): (TS26, immunohistochemistry) PMID:22101279; (TS22, immunohistochemistry) PMID:22101279
- Map2k1: (TS22, RNA in situ) PMID:14681479
- Map2k2: (TS22, RNA in situ) PMID:14681479
- Map2k3: (TS22, RNA in situ) PMID:14681479
- Map2k6: (TS22, RNA in situ) PMID:14681479
- Map3k12: (TS22, RNA in situ) PMID:14681479
- Map3k14: (TS22, RNA in situ) PMID:14681479
- Map3k2: (TS22, RNA in situ) PMID:14681479
- Map3k7cl: (TS22, RNA in situ) PMID:14681479
- Map4k3: (TS22, RNA in situ) PMID:14681479
- Mapk1: (TS22, RNA in situ) PMID:14681479
- Mapk10: (TS23, RNA in situ) PMID:21267068
- Mapk3: (TS22, RNA in situ) PMID:14681479
- Mapk6: (TS22, RNA in situ) PMID:14681479
- Mapk8: (TS23, RNA in situ) PMID:21267068
- Mapk8ip2: (TS22, RNA in situ) PMID:14681479
- Mapk9: (TS23, RNA in situ) PMID:21267068
- Marchf1: (TS23, RNA in situ) PMID:21267068
- Marcksl1: (TS22, RNA in situ) PMID:14681479
- Mars1: (TS22, RNA in situ) PMID:14681479
- Mau2: (TS22, RNA in situ) PMID:14681479
- Mbip: (TS22, RNA in situ) PMID:18799682
- Mboat7: (TS22, RNA in situ) PMID:14681479
- Mccc1: (TS22, RNA in situ) PMID:14681479
- Mcidas: (TS24, RNA in situ) PMID:26395491; (TS26, RNA in situ) PMID:26395491
- Mcm5: (TS22, RNA in situ) PMID:14681479
- Mcm7: (TS22, RNA in situ) PMID:14681479
- Mdh1: (TS22, RNA in situ) PMID:14681479
- Mdh2: (TS22, RNA in situ) PMID:14681479
- Mdk: (TS22, RNA in situ) PMID:14681479
- Me2: (TS22, RNA in situ) PMID:14681479
- Mecom: (TS22, RNA in situ) PMID:14681479
- Mecp2: (TS22, RNA in situ) PMID:14681479
- Med14: (TS22, RNA in situ) PMID:14681479
- Mef2a: (TS28, immunohistochemistry) PMID:9013788
- Mef2c: (TS23, RNA in situ) PMID:9188042; (TS22, RNA in situ) PMID:14681479; 1 more
- Meis2: (TS22, RNA in situ) PMID:9337138; (TS22, RNA in situ) PMID:14681479; 1 more
- Melk: (TS22, RNA in situ) PMID:14681479
- Memo1: (TS22, RNA in situ) PMID:14681479
- Mfng: (TS22, RNA in situ) PMID:14681479
- Mgat4b: (TS22, RNA in situ) PMID:14681479
- Mgll: (TS22, RNA in situ) PMID:14681479
- Mgst3: (TS22, RNA in situ) PMID:14681479
- Mid2: (TS22, RNA in situ) PMID:14681479
- Mif: (TS22, RNA in situ) PMID:14681479
- Mir9-2hg: (TS22, RNA in situ) PMID:14681479
- Mirlet7d: (TS24, RNA in situ) PMID:31653921; (TS27, RNA in situ) PMID:31653921
- Mis18a: (TS22, RNA in situ) PMID:14681479
- Mki67 (antigen identified by monoclonal antibody Ki 67): (TS22, RNA in situ) PMID:14681479
- Mllt3: (TS27, RNA in situ) PMID:19000783
- Mlycd: (TS22, RNA in situ) PMID:14681479
- Mmp15: (TS22, RNA in situ) PMID:14681479
- Mmp17 (matrix metallopeptidase 17): (TS23, RNA in situ) PMID:21267068; (TS27, knock-in reporter) PMID:28926609
- Msmo1: (TS22, RNA in situ) PMID:14681479
- Msto1: (TS22, RNA in situ) PMID:14681479
- Mtap: (TS22, RNA in situ) PMID:14681479
- Mtcl3 (MTCL family member 3): (TS22, RNA in situ) PMID:14681479
- Mthfd1: (TS22, RNA in situ) PMID:14681479
- Mthfd1l: (TS22, RNA in situ) PMID:14681479
- Mthfd2: (TS22, RNA in situ) PMID:14681479
- Mthfr: (TS22, RNA in situ) PMID:14681479
- Mtmr1: (TS22, RNA in situ) PMID:14681479
- Mtmr7: (TS22, RNA in situ) PMID:14681479
- Mtpn: (TS22, RNA in situ) PMID:14681479
- Mtss1 (MTSS I-BAR domain containing 1): (TS28, RNA in situ) PMID:12482861
- Mupc: (TS22, RNA in situ) PMID:14681479
- Mvk: (TS22, RNA in situ) PMID:14681479
- Myb: (TS22, RNA in situ) PMID:14681479
- Mybbp1a: (TS22, RNA in situ) PMID:14681479
- Mylip: (TS22, RNA in situ) PMID:14681479
- Naa20: (TS22, immunohistochemistry) PMID:22101279; (TS26, immunohistochemistry) PMID:22101279
- Naa25: (TS26, immunohistochemistry) PMID:22101279; (TS22, immunohistochemistry) PMID:22101279
- Nars1: (TS22, RNA in situ) PMID:14681479
- Ncam2: (TS22, RNA in situ) PMID:14681479
- Ncf1: (TS22, RNA in situ) PMID:14681479
- Ndn (necdin, MAGE family member): (TS22, immunohistochemistry) PMID:23785149; (TS28, immunohistochemistry) PMID:24039599; 1 more
- Ndrg2: (TS22, RNA in situ) PMID:14681479
- Ndufa10: (TS22, RNA in situ) PMID:14681479
- Ndufa13: (TS22, RNA in situ) PMID:14681479
- Ndufa6: (TS22, RNA in situ) PMID:14681479
- Ndufab1: (TS22, RNA in situ) PMID:14681479
- Ndufs1 (NADH:ubiquinone oxidoreductase core subunit S1): (TS22, RNA in situ) PMID:14681479
- Ndufs2: (TS22, RNA in situ) PMID:14681479
- Nefl (neurofilament, light polypeptide): (TS23, RNA in situ) PMID:21267068
- Negr1: (TS22, RNA in situ) PMID:14681479
- Nek6: (TS22, RNA in situ) PMID:14681479
- Nek7: (TS22, RNA in situ) PMID:14681479
- Neo1: (TS28, RNA in situ) PMID:23457482; (TS24, RNA in situ) PMID:23457482; 2 more
- Nes: (TS22, RNA in situ) PMID:21194568
- Neurog1: (TS22, RNA in situ) PMID:17953485
- Nf2: (TS22, RNA in situ) PMID:14681479
- Nfatc4: (TS23, RNA in situ) PMID:21267068
- Nfe2l2: (TS22, RNA in situ) PMID:14681479
- Nfia: (TS22, RNA in situ) PMID:14681479
- Nfib: (TS22, RNA in situ) PMID:14681479
- Nfix: (TS22, RNA in situ) PMID:14681479
- Nfkb1 (nuclear factor of kappa light polypeptide gene enhancer in B cells 1, p105): (TS22, RNA in situ) PMID:14681479
- Nfs1: (TS22, RNA in situ) PMID:14681479
- Ngfr: (TS22, RNA in situ) PMID:14681479; (TS27, immunohistochemistry) PMID:23806960
- Nhs: (TS28, knock-in reporter) PMID:14564667; (TS27, knock-in reporter) PMID:14564667
- Nkain4: (TS22, RNA in situ) PMID:14681479
- Nkd1: (TS23, RNA in situ) PMID:21267068
- Nkx2-1: (TS23, RNA in situ) PMID:12948657; (TS22, RNA in situ) PMID:10342446; 1 more
- Nkx2-4: (TS22, RNA in situ) PMID:14681479
- Nkx3-2: (TS22, RNA in situ) PMID:14681479
- Nme1: (TS22, RNA in situ) PMID:14681479
- Nme2: (TS22, RNA in situ) PMID:14681479
- Nme6: (TS22, RNA in situ) PMID:14681479
- Nme7: (TS22, RNA in situ) PMID:14681479
- Nmnat2: (TS22, RNA in situ) PMID:14681479
- Nos1: (TS22, RNA in situ) PMID:14681479; (TS26, immunohistochemistry) PMID:22262671; 1 more
- Nos3: (TS22, RNA in situ) PMID:14681479
- Notch3: (TS22, RNA in situ) PMID:14681479
- Npepps: (TS22, RNA in situ) PMID:14681479
- Npy: (TS24, immunohistochemistry) PMID:19177517
- Npy2r: (TS28, RNA in situ) PMID:9722158
- Nr1d2 (nuclear receptor subfamily 1, group D, member 2): (TS22, RNA in situ) PMID:14681479
- Nr2e1: (TS22, RNA in situ) PMID:14681479; (TS22, RNA in situ) PMID:17953485
- Nr2f2: (TS22, RNA in situ) PMID:14681479
- Nr2f6: (TS22, RNA in situ) PMID:14681479
- Nr3c2: (TS28, immunohistochemistry) PMID:11338179
- Nr4a2: (TS22, RNA in situ) PMID:14681479
- Nrcam: (TS22, RNA in situ) PMID:14681479; (TS25, RNA in situ) PMID:30766872; 2 more
- Nrip1: (TS22, RNA in situ) PMID:14681479
- Nrp2: (TS28, RNA in situ) PMID:20006658; (TS27, RNA in situ) PMID:9331348
- Nsd2: (TS22, RNA in situ) PMID:14681479
- Nt5c2: (TS22, RNA in situ) PMID:14681479
- Ntan1: (TS22, RNA in situ) PMID:14681479
- Ntm: (TS22, RNA in situ) PMID:14681479
- Ntn1: (TS23, RNA in situ) PMID:21673655; (TS23, RNA in situ) PMID:21267068; 6 more
- Ntrk3: (TS22, RNA in situ) PMID:14681479
- Nudc: (TS22, RNA in situ) PMID:14681479
- Nudt2: (TS22, RNA in situ) PMID:14681479
- Nudt21 (nudix hydrolase 21): (TS22, RNA in situ) PMID:14681479
- Nudt5: (TS22, RNA in situ) PMID:14681479
- Nuf2 (NUF2, NDC80 kinetochore complex component): (TS22, RNA in situ) PMID:14681479
- Nyap1: (TS23, RNA in situ) PMID:21267068
- Oat: (TS22, RNA in situ) PMID:14681479
- Ocln: (TS22, RNA in situ) PMID:14681479
- Odc1: (TS22, RNA in situ) PMID:14681479
- Ogdh: (TS22, RNA in situ) PMID:14681479
- Ogt: (TS22, RNA in situ) PMID:14681479
- Olfm1: (TS24, RNA in situ) PMID:15927402
- Olig2: (TS22, RNA in situ) PMID:12837627; (TS28, immunohistochemistry) PMID:16723544
- Onecut1: (TS23, RNA in situ) PMID:21267068
- Ooep (oocyte expressed protein): (TS22, RNA in situ) PMID:14681479
- Oprm1: (TS23, RNA in situ) PMID:9502813; (TS26, RNA in situ) PMID:9502813; 1 more
- Os9: (TS22, RNA in situ) PMID:14681479
- Otp: (TS22, RNA in situ) PMID:14681479
- Otx1 (orthodenticle homeobox 1): (TS22, RNA in situ) PMID:17953485; (TS22, RNA in situ) PMID:14681479
- Otx2: (TS22, RNA in situ) PMID:14681479
- P3h4: (TS22, RNA in situ) PMID:14681479
- Pafah1b1: (TS22, RNA in situ) PMID:14681479; (TS28, RNA in situ) PMID:22522921
- Pafah1b2: (TS28, RNA in situ) PMID:22522921; (TS22, RNA in situ) PMID:14681479
- Pafah1b3: (TS22, RNA in situ) PMID:22522921; (TS28, RNA in situ) PMID:22522921
- Pag1: (TS27, RNA in situ) PMID:21915273; (TS28, RNA in situ) PMID:21915273
- Paics: (TS22, RNA in situ) PMID:14681479
- Pak1: (TS22, RNA in situ) PMID:14681479
- Pak4: (TS22, RNA in situ) PMID:14681479
- Pank1: (TS22, RNA in situ) PMID:14681479
- Pank4: (TS22, RNA in situ) PMID:14681479
- Papola: (TS22, RNA in situ) PMID:14681479
- Papss1: (TS22, RNA in situ) PMID:14681479
- Parva: (TS22, RNA in situ) PMID:14681479
- Parvb: (TS22, RNA in situ) PMID:14681479
- Pax2: (TS22, immunohistochemistry) PMID:18700968; (TS28, immunohistochemistry) PMID:18700968; 2 more
- Pax6: (TS23, RNA in situ) PMID:19030180; (TS23, RNA in situ) PMID:9570774; 2 more
- Pax7: (TS22, RNA in situ) PMID:14681479; (TS22, RNA in situ) PMID:17953485
- Paxbp1: (TS22, RNA in situ) PMID:14681479
- Pbk: (TS22, RNA in situ) PMID:14681479
- Pbx1: (TS23, RNA in situ) PMID:19030180
- Pcbp3: (TS22, RNA in situ) PMID:14681479
- Pcca: (TS22, RNA in situ) PMID:14681479
- Pcdh17: (TS22, RNA in situ) PMID:14681479
- Pcdh9: (TS22, RNA in situ) PMID:14681479
- Pcdha: (TS22, RNA in situ) PMID:14681479
- Pcdhg: (TS22, RNA in situ) PMID:14681479
- Pck2: (TS22, RNA in situ) PMID:14681479
- Pcna: (TS22, immunohistochemistry) PMID:17604699
- Pcp4: (TS22, RNA in situ) PMID:14681479
- Pcsk1: (TS22, RNA in situ) PMID:14681479
- Pcsk1n: (TS22, RNA in situ) PMID:14681479
- Pcx: (TS22, RNA in situ) PMID:14681479
- Pcyt1a: (TS22, RNA in situ) PMID:14681479
- Pcyt1b: (TS22, RNA in situ) PMID:14681479
- Pcyt2: (TS22, RNA in situ) PMID:14681479
- Pde1a: (TS22, RNA in situ) PMID:14681479
- Pde1b: (TS22, RNA in situ) PMID:17953485; (TS22, RNA in situ) PMID:14681479
- Pde1c: (TS22, RNA in situ) PMID:14681479; (TS22, RNA in situ) PMID:17953485
- Pde2a: (TS22, RNA in situ) PMID:14681479
- Pde3b (phosphodiesterase 3B, cGMP-inhibited): (TS22, RNA in situ) PMID:14681479
- Pde4a: (TS22, RNA in situ) PMID:14681479
- Pde4b: (TS22, RNA in situ) PMID:14681479
- Pde4d: (TS22, RNA in situ) PMID:14681479
- Pde4dip: (TS22, RNA in situ) PMID:14681479
- Pde5a: (TS22, RNA in situ) PMID:14681479
- Pde6d: (TS22, RNA in situ) PMID:14681479
- Pde7a: (TS22, RNA in situ) PMID:14681479
- Pde8b: (TS22, RNA in situ) PMID:14681479
- Pde9a: (TS22, RNA in situ) PMID:14681479
- Pdgfra: (TS22, RNA in situ) PMID:12837627; (TS22, RNA in situ) PMID:14681479
- Pdha1: (TS22, RNA in situ) PMID:14681479
- Pdk1: (TS22, RNA in situ) PMID:14681479
- Pdk3: (TS22, RNA in situ) PMID:14681479
- Pds5a: (TS22, RNA in situ) PMID:14681479
- Pds5b: (TS22, RNA in situ) PMID:14681479
- Pdxp: (TS22, RNA in situ) PMID:14681479
- Peg12: (TS23, RNA in situ) PMID:21267068
- Per2: (TS22, RNA in situ) PMID:14681479
- Pex14: (TS22, RNA in situ) PMID:14681479
- Pfkl: (TS22, RNA in situ) PMID:14681479
- Pfkp: (TS22, RNA in situ) PMID:14681479
- Pgam1: (TS22, RNA in situ) PMID:14681479
- Pgam2: (TS22, RNA in situ) PMID:14681479
- Pgk1: (TS22, RNA in situ) PMID:14681479
- Pgrmc1: (TS22, RNA in situ) PMID:14681479
- Phb2: (TS22, RNA in situ) PMID:14681479
- Phc1: (TS22, RNA in situ) PMID:14681479
- Phgdh: (TS22, RNA in situ) PMID:14681479
- Pi4k2a: (TS22, RNA in situ) PMID:14681479
- Pigq: (TS22, RNA in situ) PMID:14681479
- Pigs: (TS22, RNA in situ) PMID:14681479
- Pik3r1: (TS22, RNA in situ) PMID:14681479
- Pik3r3: (TS22, RNA in situ) PMID:14681479
- Pink1: (TS22, RNA in situ) PMID:14681479
- Pip4k2a (phosphatidylinositol-5-phosphate 4-kinase, type II, alpha): (TS22, RNA in situ) PMID:14681479
- Pip5k1a: (TS22, RNA in situ) PMID:14681479
- Pip5k1c: (TS22, RNA in situ) PMID:14681479
- Pipox: (TS22, RNA in situ) PMID:14681479
- Pisd: (TS22, RNA in situ) PMID:14681479
- Pitx1: (TS22, RNA in situ) PMID:14681479
- Pkia: (TS22, RNA in situ) PMID:14681479
- Pklr: (TS22, RNA in situ) PMID:14681479
- Pkm: (TS22, RNA in situ) PMID:14681479
- Pla2g12a: (TS22, RNA in situ) PMID:14681479
- Pla2g4e: (TS22, RNA in situ) PMID:14681479
- Pla2g5: (TS22, RNA in situ) PMID:14681479
- Plagl1: (TS28, RNA in situ) PMID:11578877

Identifier: EMAPA:32837
Parent terms: part of telencephalon
Child terms with annotated genes: lateral septal complex (50); medial septal complex (32); posterior septal complex (5); septal nucleus (109)
